Compound: PD128279
Species: Homo sapiens
Database: Probes & Drugs

Targets (4):
- CSNK2A1 (casein kinase 2 alpha 1): biochemical pActivity 4.75
- CSNK2A2 (casein kinase 2 alpha 2): biochemical pActivity 4.75
- CSNK2B (casein kinase 2 beta): biochemical pActivity 4.75
- NOTUM (notum, palmitoleoyl-protein carboxylesterase): cellular pActivity 7.24
